# galactosylceramide sulfotransferase activity

Organism: Bos taurus
Source: Gene Ontology annotations
Aspect: molecular function
Evidence codes: IBA biological aspect of ancestor; IEA electronic annotation; ISS sequence or structural similarity

Catalysis of the reaction: 3'-phosphoadenosine 5'-phosphosulfate + a galactosylceramide = adenosine 3',5'-bisphosphate + a galactosylceramidesulfate.

Genes annotated directly (4):
- GAL3ST1 (galactose-3-O-sulfotransferase 1): enables, IEA; ISS; IBA
- GAL3ST2 (galactose-3-O-sulfotransferase 2): enables, IEA
- GAL3ST3 (galactose-3-O-sulfotransferase 3): enables, IEA
- GAL3ST4 (galactose-3-O-sulfotransferase 4): enables, IEA

Identifier: GO:0001733
Synonyms: cerebroside sulfotransferase activity; galactosylceramide sulphotransferase activity
Parent terms: is a galactose 3-O-sulfotransferase activity
